Organism: Homo sapiens
Source: miEAA, GO Annotations indirect mature

microRNAs (107):
hsa-miR-23b-3p, hsa-miR-1275, hsa-miR-377-5p, hsa-miR-4651, hsa-miR-6748-5p, hsa-miR-186-5p, hsa-miR-6769b-5p, hsa-miR-34a-5p, hsa-miR-3672, hsa-miR-3187-3p, hsa-miR-30b-5p, hsa-miR-363-5p, hsa-miR-4435, hsa-miR-155-5p, hsa-miR-323a-5p, hsa-miR-6766-5p, hsa-miR-3674, hsa-miR-548s, hsa-miR-4423-5p, hsa-miR-6735-5p, hsa-miR-6845-5p, hsa-miR-7843-5p, hsa-miR-5688, hsa-miR-1914-5p, hsa-miR-1267,
hsa-miR-6732-5p, hsa-miR-1913, hsa-miR-4524a-3p, hsa-miR-593-3p, hsa-miR-4665-5p, hsa-miR-6745, hsa-miR-588, hsa-miR-5007-5p, hsa-miR-1199-5p, hsa-miR-4723-5p, hsa-miR-7111-5p, hsa-miR-625-5p, hsa-miR-6797-5p, hsa-miR-6842-5p, hsa-miR-744-3p, hsa-miR-5010-5p, hsa-miR-1255b-5p, hsa-miR-6790-3p, hsa-miR-93-3p, hsa-miR-6800-5p, hsa-miR-3663-5p, hsa-miR-1293, hsa-miR-6807-5p, hsa-miR-1178-5p, hsa-miR-6756-5p,
hsa-miR-6769a-5p, hsa-miR-1249-5p, hsa-miR-18a-3p, hsa-miR-4795-5p, hsa-miR-4525, hsa-miR-92b-3p, hsa-miR-92a-2-5p, hsa-miR-197-3p, hsa-miR-367-5p, hsa-miR-495-3p, hsa-miR-4755-3p, hsa-miR-6131, hsa-miR-129-5p, hsa-miR-378a-5p, hsa-miR-324-3p, hsa-miR-548av-3p, hsa-miR-6864-3p, hsa-miR-1203, hsa-miR-452-3p, hsa-miR-124-3p, hsa-miR-1255a, hsa-miR-4758-3p, hsa-miR-6751-3p, hsa-miR-30c-5p, hsa-miR-1252-5p,
hsa-miR-5698, hsa-miR-4447, hsa-miR-6848-3p, hsa-miR-1224-5p, hsa-miR-98-5p, hsa-miR-4701-5p, hsa-miR-615-3p, hsa-miR-5699-5p, hsa-miR-6843-3p, hsa-miR-3189-5p, hsa-miR-4436b-3p, hsa-miR-6798-5p, hsa-miR-608, hsa-miR-6870-5p, hsa-miR-6821-3p, hsa-miR-6879-5p, hsa-miR-7854-3p, hsa-miR-4707-3p, hsa-miR-8055, hsa-miR-4797-5p, hsa-miR-4632-5p, hsa-miR-4483, hsa-miR-3926, hsa-miR-7110-5p, hsa-miR-6762-5p,
hsa-miR-6134, hsa-miR-4472, hsa-miR-6752-5p, hsa-let-7e-5p, hsa-miR-6515-5p, hsa-miR-6501-5p, hsa-miR-125a-3p

microRNA set: centriole assembly (GO:0098534)
